Organism: Rattus norvegicus
Source: Gene Ontology annotations
Aspect: molecular function
Evidence codes: IBA biological aspect of ancestor; IEA electronic annotation; ISO sequence orthology

Genes annotated directly (3):
- Awat1 (acyl-CoA wax alcohol acyltransferase 1): enables, IBA; ISO
- Awat2 (acyl-CoA wax alcohol acyltransferase 2): enables, ISO
- Dgat1 (diacylglycerol O-acyltransferase 1): enables, IEA

GO term: long-chain-alcohol O-fatty-acyltransferase activity
Catalysis of the reaction: a long-chain-alcohol + acyl-CoA = a long-chain ester + CoA.
Identifier: GO:0047196
Synonyms: wax ester synthase activity
Parent terms: is a acyltransferase activity, transferring groups other than amino-acyl groups
